Organism: Aspergillus nidulans FGSC A4
Source: Gene Ontology annotations
Aspect: molecular function
Evidence codes: IEA electronic annotation

Genes annotated directly (1):
- ANIA_04822 (putative tartrate dehydrogenase): enables, IEA

GO term: D-malate dehydrogenase (decarboxylating) (NAD+) activity
Catalysis of the reaction: (R)-malate + NAD+ = CO2 + NADH + pyruvate.
Identifier: GO:0046553
Parent terms: is a malate dehydrogenase activity; is a oxidoreductase activity, acting on the CH-OH group of donors, NAD or NADP as acceptor
